BMP4 (Homo sapiens): relations recorded in curated interaction databases

BMP4 interacts with ACVR2A (BioGRID) [PMID 28126904]; ADIPOQ (BioGRID) [PMID 33961781]; APOD (BioGRID) [PMID 33961781]; BGN (HPRD) [PMID 15775969]; BMP8B (HPRD) [PMID 11427739]; BMPER (HPRD) [PMID 12897139]; BMPR1A (BIND/IntAct/BioGRID/HPRD) [PMID 8006002, 10881198, 11241215, 20860622, 21054789, 27684187 and 1 more]; BMPR1B (BIND/BioGRID/HPRD) [PMID 8006002, 11282024, 15775969]; BMPR2 (DIP/BioGRID/HPRD) [PMID 7644468, 7673243, 12045205, 28126904]; C12orf60 (IntAct) [PMID 25416956]; CALR (IntAct/BioGRID) [PMID 28514442, 33961781]; CALR3 (BioGRID) [PMID 33961781]; CBLN4 (BioGRID) [PMID 33961781]; CEACAM21 (BioGRID) [PMID 33961781]; CFC1 (BioGRID) [PMID 33961781]; CGREF1 (BioGRID) [PMID 33961781]; CHRD (BIND) [PMID 15775969]; CHRDL1 (HPRD) [PMID 11441185]; CHRDL2 (HPRD) [PMID 14660436]; CLEC11A (BioGRID) [PMID 33961781]; CLU (BioGRID) [PMID 27684187, 33961781]; CORT (BioGRID) [PMID 33961781]; CRIPTO (BioGRID) [PMID 28126904]; CRLF1 (BioGRID) [PMID 33961781]; CST8 (BioGRID) [PMID 33961781].
BMP4 interacts with DCAF16 (IntAct/BioGRID) [PMID 28514442, 33961781]; DDX18 (BioGRID) [PMID 27684187]; DDX54 (BioGRID) [PMID 27684187]; DHX9 (BioGRID) [PMID 27684187]; DIMT1 (BioGRID) [PMID 27684187]; DNAJA1 (BioGRID) [PMID 27684187]; E2F1 (BIND) [PMID 12629508]; EDDM3A (BioGRID) [PMID 33961781]; EIF4A3 (BioGRID) [PMID 27684187]; EWSR1 (BioGRID) [PMID 27684187]; FBL (BioGRID) [PMID 27684187]; FBXO2 (BioGRID) [PMID 33961781]; FGF4 (BioGRID) [PMID 33961781]; FSTL1 (IntAct) [PMID 20860622]; FXR2 (BioGRID) [PMID 27684187]; GDF5 (IntAct) [PMID 23850456]; GPX7 (BioGRID) [PMID 33961781]; GREM2 (HPRD) [PMID 15039429]; GTPBP4 (BioGRID) [PMID 27684187]; H1-10 (BioGRID) [PMID 27684187]; H1-2 (BioGRID) [PMID 27684187]; H1-4 (BioGRID) [PMID 27684187]; HNF1B (BioGRID) [PMID 27684187]; HNRNPA1 (BioGRID) [PMID 27684187]; HNRNPM (BioGRID) [PMID 27684187].
BMP4 interacts with HNRNPU (BioGRID) [PMID 27684187]; HS3ST1 (BioGRID) [PMID 33961781]; HSPA5 (BioGRID) [PMID 27684187]; HTRA1 (HPRD) [PMID 14973287]; IFNE (BioGRID) [PMID 33961781]; IL20 (BioGRID) [PMID 33961781]; IL5RA (BioGRID) [PMID 33961781]; KHDRBS1 (BioGRID) [PMID 27684187]; LIPG (BioGRID) [PMID 33961781]; MAP4 (BioGRID) [PMID 27684187]; METRN (BioGRID) [PMID 33961781]; MMP10 (BioGRID) [PMID 33961781]; MMP3 (BioGRID) [PMID 33961781]; MRPS15 (BioGRID) [PMID 27684187]; MVK (BioGRID) [PMID 33961781]; NHSL3 (BioGRID) [PMID 27684187]; NMU (BioGRID) [PMID 33961781]; NOG (HPRD) [PMID 10657699]; NPM1 (BioGRID) [PMID 27684187]; NXPH2 (BioGRID) [PMID 33961781]; P3H1 (BioGRID) [PMID 33961781]; PABPC1 (BioGRID) [PMID 27684187]; PCBP1 (BioGRID) [PMID 27684187]; PDP1 (IntAct/BioGRID) [PMID 28514442, 33961781]; PRG2 (BioGRID) [PMID 33961781].
BMP4 interacts with PROS1 (IntAct/BioGRID) [PMID 28514442]; PTBP1 (BioGRID) [PMID 27684187]; PUF60 (BioGRID) [PMID 27684187]; RARA (BioGRID) [PMID 27684187]; RBM39 (BioGRID) [PMID 27684187]; RGMB (BioGRID) [PMID 15671031]; RPL10 (BioGRID) [PMID 27684187]; RPL11 (BioGRID) [PMID 27684187]; RPL12 (BioGRID) [PMID 27684187]; RPL13 (BioGRID) [PMID 27684187]; RPL14 (BioGRID) [PMID 27684187]; RPL18 (BioGRID) [PMID 27684187]; RPL18A (BioGRID) [PMID 27684187]; RPL19 (BioGRID) [PMID 27684187]; RPL21 (BioGRID) [PMID 27684187]; RPL22 (BioGRID) [PMID 27684187]; RPL23 (BioGRID) [PMID 27684187]; RPL23A (BioGRID) [PMID 27684187]; RPL26 (BioGRID) [PMID 27684187]; RPL27 (BioGRID) [PMID 27684187]; RPL27A (BioGRID) [PMID 27684187]; RPL28 (BioGRID) [PMID 27684187]; RPL3 (BioGRID) [PMID 27684187]; RPL31 (BioGRID) [PMID 27684187]; RPL35A (BioGRID) [PMID 27684187].
BMP4 interacts with RPL36 (BioGRID) [PMID 27684187]; RPL4 (BioGRID) [PMID 27684187]; RPL5 (BioGRID) [PMID 27684187]; RPL6 (BioGRID) [PMID 27684187]; RPL7 (BioGRID) [PMID 27684187]; RPL8 (BioGRID) [PMID 27684187]; RPL9 (BioGRID) [PMID 27684187]; RPL9P7 (BioGRID) [PMID 27684187]; RPL9P8 (BioGRID) [PMID 27684187]; RPLP0 (BioGRID) [PMID 27684187]; RPS11 (BioGRID) [PMID 27684187]; RPS13 (BioGRID) [PMID 27684187]; RPS15A (BioGRID) [PMID 27684187]; RPS20 (BioGRID) [PMID 27684187]; RPS23 (BioGRID) [PMID 27684187]; RPS3 (BioGRID) [PMID 27684187]; RPS3A (BioGRID) [PMID 27684187]; RPS6 (BioGRID) [PMID 27684187]; RPS7 (BioGRID) [PMID 27684187]; RPS8 (BioGRID) [PMID 27684187]; RPS9 (BioGRID) [PMID 27684187]; SART1 (BioGRID) [PMID 27684187]; SDF2L1 (BioGRID) [PMID 33961781]; SLC22A23 (IntAct/BioGRID) [PMID 28514442, 33961781]; SOSTDC1 (BioGRID/HPRD) [PMID 15020244, 32801337].
BMP4 interacts with SRPK1 (BioGRID) [PMID 27684187]; SRPK2 (BioGRID) [PMID 27684187]; SRRM2 (BioGRID) [PMID 27684187]; STAP2 (HPRD) [PMID 7644468]; STAU1 (BioGRID) [PMID 27684187]; SUFU (IntAct/BioGRID) [PMID 28514442, 33961781]; SYNCRIP (BioGRID) [PMID 27684187]; TNFSF8 (BioGRID) [PMID 33961781]; TOP1 (BioGRID) [PMID 27684187]; TOP3B (BioGRID) [PMID 35748872]; TWSG1 (IntAct/BioGRID) [PMID 11260715, 28514442]; UBE2O (IntAct/BioGRID) [PMID 28514442, 33961781]; UPF1 (BioGRID) [PMID 27684187]; WFIKKN1 (IntAct) [PMID 21054789]; WFIKKN2 (IntAct) [PMID 21054789]; YBX1 (BioGRID) [PMID 27684187]; ZFYVE9 (IntAct/BioGRID/HPRD) [PMID 15231748]; ZNF622 (BioGRID) [PMID 27684187].
BMP4 is in a complex with BGN (CORUM) [PMID 15775969]; BMP2 (CORUM) [PMID 10881198, 11752591, 15871923, 16172739]; BMPR1A (CORUM) [PMID 10881198, 11752591, 15871923]; TWSG1 (CORUM) [PMID 15775969].